Gene set: PMC12481283-bmb-58-9-371.nxml-Table_1-DUB_ZUP1
Species: Homo sapiens
Database: Harmonizome dataset Rummagene Transcription Factor Associations 2026
Study: PMC12481283
Set type: transcription factor
Association: gene-transcription factor associations from automated text-mining of biomedical literature
Measurement: association by text-mining

Genes (14):
CYLD OTUD7B USP11 USP13 OTUB1 USP18 OTUD5 USP30 USP25 USP7 USP14 OTULIN TNFAIP3 USP29
